Organism: Homo sapiens
Source: PTMsigDB
Category: kinase substrate sites curated by PhosphoSitePlus

Substrates and sites (14):
- MAPK14 (mitogen-activated protein kinase 14): Y182
- PLCG1 (phospholipase C gamma 1): Y783
- MAPK9 (mitogen-activated protein kinase 9): Y185
- MAPK3 (mitogen-activated protein kinase 3): Y204
- AKT1 (AKT serine/threonine kinase 1): Y315
- AFAP1L2 (actin filament associated protein 1 like 2): Y54
- MAPK1 (mitogen-activated protein kinase 1): Y187
- PTK2 (protein tyrosine kinase 2): Y925; Y577; Y861; Y576
- MAPK8 (mitogen-activated protein kinase 8): Y185
- PDPK1 (3-phosphoinositide dependent protein kinase 1): Y9
- ATF4 (activating transcription factor 4): T107; T115; T114; T119
- RET (ret proto-oncogene): Y981; Y1090; Y1096; Y826; Y1015; Y809; Y1029; Y687; Y806; Y900; Y905; Y1062
- PIK3R1 (phosphoinositide-3-kinase regulatory subunit 1): Y203
- DOK1 (docking protein 1): Y398

Kinase: Ret/RET
